GO term: RNA binding
Organism: Homo sapiens
Source: Gene Ontology annotations (part 2 of 3)
Aspect: molecular function
Further genes annotated only to more specific terms: 672
Evidence codes: EXP inferred from experiment; HDA high-throughput direct assay; IBA biological aspect of ancestor; IDA direct assay; IEA electronic annotation; IMP mutant phenotype; IPI physical interaction; ISS sequence or structural similarity; NAS non-traceable author statement; TAS traceable author statement
Binding to an RNA molecule or a portion thereof.
Identifier: GO:0003723
Parent terms: is a nucleic acid binding
Child terms with annotated genes: tRNA binding (63); RNA cap binding (19); regulatory region RNA binding (1); G-quadruplex RNA binding (8); double-stranded RNA binding (74); single-stranded RNA binding (87); mRNA binding (745); 7S RNA binding (7); snRNA binding (72); rRNA binding (64); snoRNA binding (32); ribonuclease P RNA binding (10); RNA stem-loop binding (24); pre-mRNA binding (72); BRE binding (2); telomeric repeat-containing RNA binding (3); regulatory RNA binding (68); telomerase RNA binding (22); primary miRNA binding (9); pre-miRNA binding (9); histone pre-mRNA DCP binding (4); lncRNA binding (40); alpha-aminoacyl-tRNA binding (3)

Genes annotated directly, continued:
- LLPH: enables, HDA PMID:22658674; HDA PMID:22681889
- LRP1: enables, HDA PMID:22658674
- LRPPRC: enables, NAS PMID:12832482; HDA PMID:22658674; HDA PMID:22681889; IEA
- LRRC47: enables, HDA PMID:22681889; IEA
- LRRC59: enables, HDA PMID:22658674
- LSM1: enables, HDA PMID:22658674; HDA PMID:22681889; IEA
- LSM14A: enables, HDA PMID:22658674; HDA PMID:22681889; IEA
- LSM14B: enables, HDA PMID:22681889; IEA
- LSM2: enables, HDA PMID:22658674; HDA PMID:22681889; IEA
- LSM3: contributes to, IBA | enables, HDA PMID:22658674; HDA PMID:22681889; IEA
- LSM4: enables, HDA PMID:22658674; HDA PMID:22681889; IEA
- LSM5: contributes to, IBA | enables, TAS PMID:10369684; IEA
- LSM6: enables, HDA PMID:22681889; IEA; IBA
- LSM7: contributes to, IBA | enables, IEA
- LSM8: enables, HDA PMID:22658674; HDA PMID:22681889; IEA
- LTA4H: enables, HDA PMID:22658674
- LUC7L2 (LUC7 like 2, pre-mRNA splicing factor): enables, HDA PMID:22681889
- LUC7L3: enables, HDA PMID:22658674; HDA PMID:22681889
- LYAR: enables, HDA PMID:22658674; HDA PMID:22681889
- MACF1: enables, HDA PMID:22681889
- MAGOH: enables, HDA PMID:22681889
- MAGOHB: enables, HDA PMID:22681889
- MAK16: enables, HDA PMID:22658674
- MANF: enables, HDA PMID:22658674
- MAP3K20: enables, HDA PMID:22681889
- MAP4: enables, HDA PMID:22658674; HDA PMID:22681889
- MAPRE1: enables, HDA PMID:22681889
- MAPT: enables, TAS PMID:28386764
- MARK2: enables, HDA PMID:22658674
- MATR3: enables, HDA PMID:22658674; HDA PMID:22681889; IEA; IBA
- MAZ: enables, HDA PMID:22658674; HDA PMID:22681889
- MBNL1: enables, IDA PMID:15257297; IDA PMID:16946708; HDA PMID:22658674; HDA PMID:22681889; 1 more
- MBNL2: enables, HDA PMID:22658674; HDA PMID:22681889; IBA
- MBNL3: enables, HDA PMID:22658674; HDA PMID:22681889; IBA
- MCAT: enables, HDA PMID:22681889
- MDH2: enables, HDA PMID:22658674; HDA PMID:22681889; IDA PMID:38609156
- MECP2: enables, HDA PMID:22658674
- MEPCE: enables, HDA PMID:22658674; HDA PMID:22681889; IPI with RNAcentral:URS0000734D8F_9606 PMID:30559425
- METAP2: enables, HDA PMID:22658674
- METTL16: enables, HDA PMID:22658674; HDA PMID:22681889; IDA PMID:27872311; IDA PMID:30197299
- MEX3A: enables, HDA PMID:22681889; IDA PMID:23408853; IEA
- MEX3B: enables, HDA PMID:22681889; IDA PMID:23408853; IEA
- MEX3C: enables, HDA PMID:22658674; HDA PMID:22681889; IDA PMID:23408853; IEA
- MEX3D: enables, HDA PMID:22658674; HDA PMID:22681889; IEA
- MFAP1: enables, HDA PMID:22658674; HDA PMID:22681889
- MKI67: enables, HDA PMID:22658674; IDA PMID:28935370; IDA PMID:39153474
- MKRN1: enables, HDA PMID:22658674
- MKRN2: enables, HDA PMID:22681889
- MOV10: enables, HDA PMID:22658674; HDA PMID:22681889; IDA PMID:23093941; IDA PMID:24726324; 2 more
- MOV10L1: enables, TAS PMID:11839499; IBA; IEA
- MPHOSPH10: enables, HDA PMID:22658674; HDA PMID:22681889
- MRM1: enables, HDA PMID:22658674; HDA PMID:22681889; IEA
- MRM3: enables, HDA PMID:22658674; HDA PMID:22681889; IEA
- MRPL1: enables, HDA PMID:22658674; HDA PMID:22681889; IEA
- MRPL10: enables, HDA PMID:22681889
- MRPL11: enables, HDA PMID:22658674; HDA PMID:22681889
- MRPL12: enables, TAS PMID:8626705
- MRPL13: enables, HDA PMID:22658674; HDA PMID:22681889
- MRPL14: enables, HDA PMID:22681889
- MRPL15: enables, HDA PMID:22658674; HDA PMID:22681889
- MRPL2: enables, HDA PMID:22658674; HDA PMID:22681889
- MRPL20: enables, HDA PMID:22681889
- MRPL21: enables, HDA PMID:22681889; IEA
- MRPL22: enables, HDA PMID:22681889
- MRPL23: enables, TAS PMID:8541832
- MRPL27: enables, HDA PMID:22658674; HDA PMID:22681889
- MRPL28: enables, HDA PMID:22658674
- MRPL3: enables, HDA PMID:22658674; HDA PMID:22681889; TAS PMID:2891103
- MRPL32: enables, HDA PMID:22658674
- MRPL37 (mitochondrial ribosomal protein L37): enables, HDA PMID:22658674
- MRPL39: enables, HDA PMID:22658674
- MRPL4: enables, HDA PMID:22658674; HDA PMID:22681889
- MRPL40: enables, HDA PMID:22681889
- MRPL41 (mitochondrial ribosomal protein L41): enables, HDA PMID:22658674; HDA PMID:22681889
- MRPL42: enables, HDA PMID:22658674
- MRPL43: enables, HDA PMID:22658674
- MRPL44: enables, HDA PMID:22681889
- MRPL45: enables, HDA PMID:22658674; HDA PMID:22681889
- MRPL54: enables, HDA PMID:22681889
- MRPL9: enables, HDA PMID:22681889
- MRPS11: enables, HDA PMID:22658674; HDA PMID:22681889
- MRPS12: enables, HDA PMID:22681889
- MRPS14: enables, HDA PMID:22681889
- MRPS15: enables, HDA PMID:22658674
- MRPS21: enables, HDA PMID:22681889
- MRPS23: enables, HDA PMID:22658674; HDA PMID:22681889
- MRPS24: enables, HDA PMID:22658674; HDA PMID:22681889
- MRPS26 (mitochondrial ribosomal protein S26): enables, HDA PMID:22681889
- MRPS28: enables, HDA PMID:22658674; HDA PMID:22681889
- MRPS30: enables, HDA PMID:22658674
- MRPS31: enables, HDA PMID:22658674; HDA PMID:22681889
- MRPS35: enables, HDA PMID:22681889
- MRPS5: enables, HDA PMID:22658674; HDA PMID:22681889; IEA
- MRPS7: enables, HDA PMID:22658674; HDA PMID:22681889
- MRPS9: enables, HDA PMID:22681889; IBA
- MRTO4 (MRT4 homolog, ribosome maturation factor): enables, HDA PMID:22658674; HDA PMID:22681889
- MSI1 (musashi RNA binding protein 1): enables, HDA PMID:22681889; TAS PMID:9790759; IEA
- MSI2: enables, HDA PMID:22658674; HDA PMID:22681889; IEA
- MTCL1: enables, HDA PMID:22658674
- MTDH (metadherin): enables, HDA PMID:22658674; HDA PMID:22681889
- MTERF1 (mitochondrial transcription termination factor 1): enables, HDA PMID:22681889
- MTHFSD: enables, HDA PMID:22658674; HDA PMID:22681889; IEA
- MTIF2: enables, HDA PMID:22658674
- MTO1: enables, HDA PMID:22681889
- MTPAP: enables, HDA PMID:22658674; HDA PMID:22681889
- MTRES1: enables, IDA PMID:31226201; IBA
- MTREX: enables, HDA PMID:22658674; IEA
- MYBBP1A: enables, HDA PMID:22658674; HDA PMID:22681889
- MYEF2: enables, HDA PMID:22681889; IEA; IBA
- MYH9: enables, HDA PMID:22681889
- MYO18A: enables, HDA PMID:22681889
- MYO5A: enables, HDA PMID:22681889
- NAA15: enables, HDA PMID:22658674
- NAF1: enables, IDA PMID:16618814; IPI with RNAcentral:URS00004416C5_9606 PMID:18082603; IPI with RNAcentral:URS00004416C5_9606 PMID:22527283; HDA PMID:22681889; 2 more
- NANOS3 (nanos C2HC-type zinc finger 3): enables, IEA; ISS
- NAP1L1: enables, HDA PMID:22681889
- NAP1L4: enables, HDA PMID:22658674
- NAT10: enables, HDA PMID:22658674; HDA PMID:22681889
- NBPF10: enables, HDA PMID:22681889
- NCBP1 (nuclear cap binding protein subunit 1): enables, HDA PMID:22681889; TAS PMID:8069914; IEA
- NCBP2: enables, HDA PMID:22658674; HDA PMID:22681889
- NCBP3: enables, HDA PMID:22658674; HDA PMID:22681889
- NCOA5: enables, HDA PMID:22681889
- NDUFV3: enables, HDA PMID:22658674; HDA PMID:22681889
- NELFE: enables, NAS PMID:2119325; HDA PMID:22658674; IDA PMID:27256882; IEA
- NFX1: enables, HDA PMID:22658674; HDA PMID:22681889
- NGDN: enables, HDA PMID:22658674; HDA PMID:22681889
- NGRN: enables, HDA PMID:22658674; HDA PMID:22681889
- NHP2: enables, IPI with RNAcentral:URS00004416C5_9606 PMID:18082603; IPI with RNAcentral:URS00004416C5_9606 PMID:20351177; IPI with RNAcentral:URS00004416C5_9606 PMID:22527283; HDA PMID:22658674; 1 more
- NIFK: enables, IDA PMID:11342549; HDA PMID:22658674; HDA PMID:22681889; IEA; 1 more
- NIP7: enables, HDA PMID:22658674; HDA PMID:22681889; IEA
- NKAP: enables, HDA PMID:22681889
- NKRF: enables, HDA PMID:22658674; HDA PMID:22681889
- NLRP11: enables, HDA PMID:22658674
- NMD3: enables, HDA PMID:22658674
- NME1: enables, HDA PMID:22658674
- NOA1: enables, HDA PMID:22658674
- NOC2L (NOC2 like nucleolar associated transcriptional repressor): enables, HDA PMID:22658674; HDA PMID:22681889
- NOC3L: enables, HDA PMID:22658674; HDA PMID:22681889
- NOC4L: enables, HDA PMID:22658674
- NOL10: enables, HDA PMID:22658674; HDA PMID:22681889
- NOL11: enables, HDA PMID:22658674; HDA PMID:22681889
- NOL12: enables, HDA PMID:22658674; HDA PMID:22681889; IEA
- NOL3 (nucleolar protein 3): enables, TAS PMID:10196175
- NOL4: enables, TAS PMID:9813152
- NOL6: enables, HDA PMID:22658674
- NOL7: enables, HDA PMID:22658674
- NOL8: enables, HDA PMID:22658674; HDA PMID:22681889; IEA; IBA
- NOLC1: enables, HDA PMID:22658674; HDA PMID:22681889
- NOM1: enables, HDA PMID:22681889; IEA; IBA
- NONO: enables, HDA PMID:22658674; HDA PMID:22681889; IEA; IBA
- NOP10 (NOP10 ribonucleoprotein): enables, IPI with RNAcentral:URS00004416C5_9606 PMID:18082603
- NOP14: enables, HDA PMID:22658674; HDA PMID:22681889
- NOP16: enables, HDA PMID:22658674; HDA PMID:22681889
- NOP2: enables, HDA PMID:22658674; HDA PMID:22681889; IEA
- NOP53: enables, HDA PMID:22658674; HDA PMID:22681889
- NOP56: enables, HDA PMID:22658674; HDA PMID:22681889; TAS PMID:9372940; IEA
- NOP58: enables, HDA PMID:22658674; HDA PMID:22681889; IEA
- NOP9: enables, HDA PMID:22658674; HDA PMID:22681889; IEA; IBA
- NOSIP: enables, HDA PMID:22658674
- NOVA1: enables, HDA PMID:22681889; IEA
- NOVA2: enables, NAS PMID:10735272; HDA PMID:22681889; IDA PMID:32197073; IEA
- NPM1: enables, IDA PMID:12058066; HDA PMID:22658674; HDA PMID:22681889; IBA; 1 more
- NPM3: enables, HDA PMID:22658674; HDA PMID:22681889; IBA
- NQO1: enables, HDA PMID:22658674
- NR0B1: enables, IDA PMID:10848616; IEA
- NSA2: enables, HDA PMID:22658674; HDA PMID:22681889
- NSRP1: enables, HDA PMID:22658674
- NSUN2: enables, HDA PMID:22658674; HDA PMID:22681889
- NSUN5: enables, HDA PMID:22658674; HDA PMID:22681889
- NTPCR: enables, HDA PMID:22681889
- NUCKS1: enables, HDA PMID:22681889
- NUCLEOLIN: enables, HDA PMID:22658674; HDA PMID:22681889; TAS PMID:2737305; IDA PMID:8321232; 1 more
- NUDT16L1: enables, HDA PMID:22681889
- NUDT21: contributes to, IDA PMID:8626397 | enables, HDA PMID:22658674; HDA PMID:22681889
- NUFIP1: enables, IDA PMID:10556305; IEA
- NUFIP2: enables, IDA PMID:12837692; HDA PMID:22658674; HDA PMID:22681889; IEA; 1 more
- NUP42: enables, HDA PMID:22681889
- NUSAP1: enables, HDA PMID:22658674
- NVL: enables, HDA PMID:22658674
- NXF1: enables, HDA PMID:22658674; HDA PMID:22681889; IEA; IBA
- NXF2 (nuclear RNA export factor 2): enables, NAS PMID:11073998; IDA PMID:11566096; IEA; IBA
- NXF5: enables, IDA PMID:11566096; IEA; IBA
- OASL: enables, HDA PMID:22658674
- OTUD4: enables, HDA PMID:22681889
- P4HB: enables, HDA PMID:22658674; HDA PMID:22681889
- PA2G4: enables, HDA PMID:22658674
- PABPC1: enables, HDA PMID:22658674; HDA PMID:22681889; IPI with RNAcentral:URS000080E35F_32630 PMID:23041282; IDA (has input PKP2) PMID:25225333; 1 more
- PABPC4: enables, HDA PMID:22658674; HDA PMID:22681889; IEA
- PABPN1: enables, HDA PMID:22658674; HDA PMID:22681889; TAS PMID:9462747; IEA
- PAIP1: enables, TAS PMID:9548260; IEA
- PARN: enables, HDA PMID:22658674; IEA; IBA
- PARP1: enables, HDA PMID:22658674; HDA PMID:22681889
- PARP12: enables, HDA PMID:22658674
- PATL1: enables, IDA PMID:20543818; IDA PMID:20826699; HDA PMID:22658674; HDA PMID:22681889
- PCBP1: enables, HDA PMID:22658674; HDA PMID:22681889; IDA PMID:7556077; IDA PMID:7607214; 2 more
- PCBP2: enables, HDA PMID:22658674; HDA PMID:22681889; IDA PMID:7607214; IEA
- PCBP3: enables, NAS PMID:10936052; HDA PMID:22658674; IEA
- PCBP4: enables, NAS PMID:10936052; HDA PMID:22658674; IEA
- PCDH20: enables, HDA PMID:22681889
- PCDHGA9: enables, HDA PMID:22681889
- PCSK9: enables, HDA PMID:22658674
- PDAP1: enables, HDA PMID:22681889
- PDCD11: enables, HDA PMID:22658674; HDA PMID:22681889
- PDIA3: enables, HDA PMID:22658674
- PDIA4 (protein disulfide isomerase family A member 4): enables, HDA PMID:22658674
- PEBP1: enables, HDA PMID:22658674
- PEF1: enables, HDA PMID:22681889
- PEG10: enables, HDA PMID:22658674; HDA PMID:22681889
- PELP1: enables, HDA PMID:22658674
- PES1: enables, HDA PMID:22658674; HDA PMID:22681889
- PFN1: enables, HDA PMID:22681889
- PHF5A: enables, HDA PMID:22658674; HDA PMID:22681889; IDA PMID:27720643
- PHF6: enables, HDA PMID:22658674
- PIN4 (peptidylprolyl cis/trans isomerase, NIMA-interacting 4): enables, HDA PMID:22681889
- PKM: enables, HDA PMID:22658674
- PKN2: enables, HDA PMID:22658674
- PLEC: enables, HDA PMID:22658674
- PNISR: enables, HDA PMID:22681889
- PNN: enables, HDA PMID:22658674; HDA PMID:22681889
- PNO1: enables, HDA PMID:22681889; IEA
- PNPT1: enables, HDA PMID:22681889; IEA
- POLDIP3: enables, HDA PMID:22658674; HDA PMID:22681889; IEA
- POLR1G: enables, HDA PMID:22658674
- POLR2A: enables, HDA PMID:22658674; HDA PMID:22681889
- POLR2B: enables, HDA PMID:22658674; HDA PMID:22681889
- POLRMT: enables, HDA PMID:22658674; HDA PMID:22681889
- POP1: enables, HDA PMID:22658674
- POP7: enables, HDA PMID:22681889
- POU5F1: enables, HDA PMID:22658674
- PPAN: enables, HDA PMID:22658674; HDA PMID:22681889
- PPARGC1A: enables, TAS PMID:12588810; IEA
- PPARGC1B: enables, NAS PMID:11854298; IEA
- PPHLN1: enables, HDA PMID:22658674; HDA PMID:22681889
- PPIA: enables, HDA PMID:22658674; HDA PMID:22681889
- PPIB: enables, HDA PMID:22658674; HDA PMID:22681889
- PPIE: enables, TAS PMID:11313484; HDA PMID:22658674; IEA
- PPIG: enables, HDA PMID:22658674; HDA PMID:22681889
- PPIL4: enables, HDA PMID:22658674; HDA PMID:22681889; IEA
- PPP1CC: enables, HDA PMID:22681889
- PPP1R10: enables, HDA PMID:22681889
- PPP1R21: enables, IDA PMID:37267906
- PPP1R8: enables, TAS PMID:9153239
- PPRC1: enables, HDA PMID:22658674; IEA
- PRDX1: enables, HDA PMID:22658674; HDA PMID:22681889
- PRKDC: enables, HDA PMID:22658674; HDA PMID:22681889
- PRKRA: enables, HDA PMID:22681889
- PRMT1: enables, HDA PMID:22681889
- PRP4K: enables, HDA PMID:22681889
- PRPF3: enables, HDA PMID:22681889
- PRPF31: enables, HDA PMID:22658674; HDA PMID:22681889
- PRPF38A: enables, HDA PMID:22681889
- PRPF38B: enables, HDA PMID:22658674
- PRPF40A (pre-mRNA processing factor 40A): enables, HDA PMID:22681889; IBA
- PRPF6: enables, IDA PMID:20797886; HDA PMID:22658674
- PRPF8: enables, HDA PMID:22658674; HDA PMID:22681889; IEA
- PRR3: enables, HDA PMID:22658674; HDA PMID:22681889
- PRRC2A: enables, HDA PMID:22658674; HDA PMID:22681889; IBA
- PRRC2B: enables, HDA PMID:22658674; HDA PMID:22681889; IBA
- PRRC2C: enables, HDA PMID:22658674; HDA PMID:22681889; IBA
- PSIP1: enables, HDA PMID:22658674; HDA PMID:22681889
- PSMA6: enables, IDA PMID:7681138; NAS PMID:7681138; IEA
- PSMC1: enables, HDA PMID:22658674
- PSMD4: enables, HDA PMID:22658674
- PSPC1: enables, IDA (part of membraneless organelle assembly) PMID:22416126; HDA PMID:22658674; HDA PMID:22681889; IEA; 1 more
- PTBP1: enables, TAS PMID:1906036; HDA PMID:22658674; HDA PMID:22681889; IEA
- PTBP2: enables, HDA PMID:22658674; HDA PMID:22681889; IEA
- PTBP3: enables, TAS PMID:10207106; HDA PMID:22658674; HDA PMID:22681889; IEA
- PTCD1: enables, HDA PMID:22658674; HDA PMID:22681889
- PTCD2: enables, HDA PMID:22658674; HDA PMID:22681889
- PTCD3: enables, HDA PMID:22658674; HDA PMID:22681889
- PTPN1: enables, HDA PMID:22658674
- PTRH1: enables, HDA PMID:22658674
- PUF60: enables, HDA PMID:22658674; HDA PMID:22681889; IEA
- PUM1: enables, HDA PMID:22658674; HDA PMID:22681889; IDA PMID:26724866; IEA
- PUM2: enables, HDA PMID:22658674; HDA PMID:22681889; IDA PMID:26724866; IEA
- PUM3: enables, HDA PMID:22658674; HDA PMID:22681889; IEA
- PURA: enables, HDA PMID:22658674; HDA PMID:22681889
- PURB: enables, HDA PMID:22658674; HDA PMID:22681889; IEA
- PURG: enables, HDA PMID:22681889
- PUS1: enables, HDA PMID:22658674; HDA PMID:22681889; IEA
- PUS7: enables, HDA PMID:22658674; HDA PMID:22681889; IEA
- PWP2: enables, HDA PMID:22658674; HDA PMID:22681889
- PYM1: enables, HDA PMID:22681889; IBA
- QKI: enables, HDA PMID:22681889; IEA
- R3HDM1: enables, HDA PMID:22658674; HDA PMID:22681889
- R3HDM2 (R3H domain containing 2): enables, HDA PMID:22658674
- RACK1: enables, HDA PMID:22658674; HDA PMID:22681889
- RAD51AP1: enables, IDA PMID:9396801; TAS PMID:9396801
- RADX: enables, HDA PMID:22681889
- RAE1: enables, IDA PMID:9256445; IBA
- RALY: enables, HDA PMID:22658674; HDA PMID:22681889; TAS PMID:9376072; IEA; 1 more
- RALYL: enables, HDA PMID:22658674; IEA; IBA
- RAMAC: enables, IDA PMID:22099306; HDA PMID:22681889; IEA; IBA
- RAN: enables, HDA PMID:22658674; HDA PMID:22681889
- RANGAP1: enables, IDA PMID:26308891
- RARS2: enables, HDA PMID:22681889
- RAVER1: enables, HDA PMID:22681889; IEA; IBA
- RAVER2: enables, HDA PMID:22658674; HDA PMID:22681889; IEA; IBA
- RBBP6: enables, HDA PMID:22681889
- RBFOX1: enables, NAS PMID:10814712; IEA
- RBFOX2: enables, IDA PMID:11875103; HDA PMID:22658674; HDA PMID:22681889; IEA
- RBM10: enables, HDA PMID:22658674; IEA; IBA
- RBM12 (RNA binding motif protein 12): enables, HDA PMID:22658674; HDA PMID:22681889; IDA PMID:35622975; IEA; 1 more
- RBM12B: enables, HDA PMID:22658674; HDA PMID:22681889; IEA; IBA
- RBM14: enables, HDA PMID:22658674; HDA PMID:22681889; IEA
- RBM15 (RNA binding motif protein 15): enables, HDA PMID:22658674; HDA PMID:22681889; IDA PMID:27602518; IEA
- RBM15B: enables, NAS PMID:16129689; HDA PMID:22658674; HDA PMID:22681889; IDA PMID:27602518; 1 more
- RBM19: enables, HDA PMID:22658674; HDA PMID:22681889; IEA; IBA
- RBM20: enables, IEA; ISS
- RBM22: enables, HDA PMID:22658674; HDA PMID:22681889; IEA
- RBM25: enables, HDA PMID:22658674; HDA PMID:22681889; IEA
- RBM26: enables, HDA PMID:22658674; HDA PMID:22681889; IEA; IBA
- RBM27: enables, HDA PMID:22658674; HDA PMID:22681889; IEA; IBA
- RBM28: enables, HDA PMID:22658674; HDA PMID:22681889; IEA
- RBM3: enables, HDA PMID:22658674; HDA PMID:22681889; TAS PMID:8634703; IEA
- RBM33: enables, HDA PMID:22658674; HDA PMID:22681889; IDA (part of RNA export from nucleus) PMID:35589130; IEA; 1 more
- RBM34 (RNA binding motif protein 34): enables, HDA PMID:22658674; HDA PMID:22681889; IEA; IBA
- RBM38: enables, HDA PMID:22658674; HDA PMID:22681889; IEA
- RBM39: enables, HDA PMID:22658674; HDA PMID:22681889; IEA
- RBM4: enables, IDA PMID:19561594; HDA PMID:22658674; HDA PMID:22681889; TAS PMID:9169144; 1 more
- RBM42: enables, HDA PMID:22658674; IEA
- RBM45: enables, IDA PMID:12220514; HDA PMID:22658674; HDA PMID:22681889; IEA; 1 more
- RBM47: enables, HDA PMID:22658674; HDA PMID:22681889; IDA PMID:24038582; IDA PMID:24916387; 1 more
- RBM4B: enables, HDA PMID:22658674; HDA PMID:22681889; IEA
- RBM5: enables, TAS PMID:10352938; HDA PMID:22681889; IEA; IBA
- RBM6: enables, TAS PMID:10352938; HDA PMID:22658674; HDA PMID:22681889; IEA; 1 more
- RBM7: enables, HDA PMID:22658674; HDA PMID:22681889; IMP PMID:25189701; IDA PMID:25578728; 2 more
- RBM8A: enables, NAS PMID:11013075; HDA PMID:22681889; IEA
- RBMS1: enables, HDA PMID:22658674; HDA PMID:22681889; NAS PMID:8041632; IEA
- RBMS2: enables, HDA PMID:22658674; HDA PMID:22681889; TAS PMID:8041632; IEA
- RBMX: enables, IDA PMID:21327109; HDA PMID:22658674; HDA PMID:22681889; NAS PMID:7692398; 1 more
- RBMX2: enables, HDA PMID:22658674; IEA
- RBMXL3: enables, IDA PMID:33719563; IEA
- RBMY1B: enables, NAS PMID:9598316; IEA
- RBMY1C: enables, IMP PMID:10749975; IEA
- RBPMS: enables, IDA PMID:17099224; HDA PMID:22658674; IDA PMID:26347403; IEA
- RC3H1: enables, HDA PMID:22658674; HDA PMID:22681889
- RC3H2: enables, HDA PMID:22658674; HDA PMID:22681889; IDA PMID:29695787
- RCAN3: enables, TAS PMID:10756093
- RCC1L: enables, HDA PMID:22658674; HDA PMID:22681889
- RCC2: enables, HDA PMID:22658674; HDA PMID:22681889
- RDX (radixin): enables, HDA PMID:22658674
- REPIN1: enables, HDA PMID:22658674
- REXO4: enables, HDA PMID:22658674; HDA PMID:22681889
- RIDA: enables, HDA PMID:22658674
- RIMS1: enables, HDA PMID:22658674
- RNASEH1: enables, TAS PMID:9799596
- RNASEL: enables, IDA PMID:7514601; IBA
- RNMT: enables, TAS PMID:9705270; IMP PMID:9790902
- RNPS1: enables, HDA PMID:22658674; HDA PMID:22681889; TAS PMID:9580558
- RO60: enables, IDA PMID:26382853; TAS PMID:3200833; IEA; IBA
- ROCK2: enables, HDA PMID:22681889
- RP9: enables, HDA PMID:22681889
- RPF1: enables, IDA PMID:11864606; HDA PMID:22681889
- RPF2: enables, HDA PMID:22658674; HDA PMID:22681889
- RPGR: enables, HDA PMID:22658674
- RPL10: enables, HDA PMID:22658674; HDA PMID:22681889
- RPL10A (ribosomal protein L10a): enables, HDA PMID:22658674; HDA PMID:22681889; IEA; IBA
- RPL11: enables, HDA PMID:22681889; TAS PMID:7748210; IBA
- RPL12: enables, HDA PMID:22681889
- RPL13: enables, HDA PMID:22658674; TAS PMID:9582194; IBA
- RPL13A (ribosomal protein L13a): enables, HDA PMID:22658674
- RPL14: enables, HDA PMID:22658674; HDA PMID:22681889; TAS PMID:9480843; IEA; 1 more
- RPL15: enables, HDA PMID:22658674; HDA PMID:22681889; TAS PMID:9582194
- RPL17: enables, HDA PMID:22658674; HDA PMID:22681889
- RPL18: enables, TAS PMID:8218404
- RPL18A: enables, HDA PMID:22658674; HDA PMID:22681889; TAS PMID:9582194
- RPL19: enables, TAS PMID:1577483; HDA PMID:22658674; IEA; IBA
- RPL21: enables, HDA PMID:22658674; HDA PMID:22681889; TAS PMID:7772601
- RPL22: enables, HDA PMID:22658674; HDA PMID:22681889; TAS PMID:8135813; IBA
- RPL23: enables, HDA PMID:22658674
- RPL23A: enables, HDA PMID:22658674; HDA PMID:22681889
- RPL24: enables, HDA PMID:22658674; HDA PMID:22681889; TAS PMID:9582194
- RPL26: enables, HDA PMID:22681889; TAS PMID:8479925; IEA
- RPL27: enables, HDA PMID:22658674; HDA PMID:22681889
- RPL27A: enables, HDA PMID:22681889; TAS PMID:7772601
- RPL28: enables, HDA PMID:22658674; TAS PMID:7772601
- RPL29: enables, HDA PMID:22658674; HDA PMID:22681889; TAS PMID:8597591
- RPL3: enables, HDA PMID:22658674; HDA PMID:22681889; TAS PMID:2891103; IBA
- RPL30: enables, TAS PMID:1577483; HDA PMID:22658674; HDA PMID:22681889; IEA; 1 more
- RPL31 (ribosomal protein L31): enables, HDA PMID:22658674; TAS PMID:2780320
- RPL32: enables, HDA PMID:22658674
- RPL34: enables, TAS PMID:7490091
- RPL35: enables, HDA PMID:22658674
- RPL35A (ribosomal protein L35a): enables, HDA PMID:22658674; HDA PMID:22681889
- RPL36: enables, HDA PMID:22658674
- RPL36A: enables, HDA PMID:22681889
- RPL37 (ribosomal protein L37): enables, TAS PMID:7545944
- RPL37A: enables, HDA PMID:22681889
- RPL38: enables, TAS PMID:9375793
- RPL39: enables, TAS PMID:8764829
- RPL3L: enables, TAS PMID:8921388; IBA
- RPL4: enables, HDA PMID:22658674; HDA PMID:22681889; TAS PMID:8268230; IBA
- RPL41: enables, TAS PMID:1326959
- RPL5 (ribosomal protein L5): enables, HDA PMID:22658674; HDA PMID:22681889; TAS PMID:7772601
- RPL6: enables, HDA PMID:22658674; TAS PMID:8479925; IBA
- RPL7: enables, HDA PMID:22658674; HDA PMID:22681889; TAS PMID:8441630; IEA; 1 more
- RPL7A: enables, HDA PMID:22658674; HDA PMID:22681889; TAS PMID:8360149; IEA; 1 more
- RPL7L1: enables, HDA PMID:22658674; HDA PMID:22681889; IEA; IBA
- RPL8: enables, HDA PMID:22658674; HDA PMID:22681889; TAS PMID:7506540; IEA
- RPL9: enables, TAS PMID:8597601
- RPLP0: enables, HDA PMID:22658674; HDA PMID:22681889
- RPN1: enables, HDA PMID:22658674
- RPP25: enables, HDA PMID:22658674; IBA
- RPP25L: enables, HDA PMID:22681889; IBA
- RPP30: enables, HDA PMID:22658674; IBA
- RPS10: enables, HDA PMID:22658674; HDA PMID:22681889; IBA
- RPS11: enables, HDA PMID:22658674
- RPS12: enables, HDA PMID:22658674; HDA PMID:22681889
- RPS13: enables, HDA PMID:22681889
- RPS14: enables, HDA PMID:22681889; ISS
- RPS15: enables, HDA PMID:22658674; HDA PMID:22681889; IEA
- RPS15A: enables, HDA PMID:22658674; HDA PMID:22681889; NAS PMID:9582194
- RPS16: enables, IDA PMID:17881366; HDA PMID:22681889; IBA
- RPS17: enables, HDA PMID:22658674; HDA PMID:22681889
- RPS18: enables, HDA PMID:22658674; HDA PMID:22681889; IEA
- RPS19: enables, HDA PMID:22681889
- RPS19BP1: enables, HDA PMID:22658674; HDA PMID:22681889
- RPS2: enables, HDA PMID:22658674; HDA PMID:22681889; IEA
- RPS20: enables, HDA PMID:22658674; HDA PMID:22681889; IEA
- RPS21: enables, HDA PMID:22658674
- RPS23: enables, HDA PMID:22681889
- RPS24: enables, HDA PMID:22658674; HDA PMID:22681889
- RPS25: enables, NAS PMID:10050887; HDA PMID:22681889
- RPS26: enables, HDA PMID:22658674; HDA PMID:22681889
- RPS27: enables, HDA PMID:22681889
- RPS27A: enables, HDA PMID:22658674; HDA PMID:22681889
- RPS27L: enables, HDA PMID:22681889
- RPS28: enables, HDA PMID:22658674; HDA PMID:22681889
- RPS3 (ribosomal protein S3): enables, IDA (occurs in cytoplasm; has input ENSEMBL:ENST00000524851) PMID:20217897; HDA PMID:22658674; HDA PMID:22681889; IEA
- RPS3A: enables, NAS PMID:1398113; HDA PMID:22658674; HDA PMID:22681889
- RPS4X: enables, HDA PMID:22658674; HDA PMID:22681889; IEA
- RPS4Y1: enables, TAS PMID:2124517; IEA
- RPS5: enables, HDA PMID:22658674; HDA PMID:22681889; NAS PMID:7772601; IEA
- RPS6: enables, HDA PMID:22658674
- RPS7 (ribosomal protein S7): enables, HDA PMID:22658674; HDA PMID:22681889; NAS PMID:8522193
- RPS8: enables, HDA PMID:22658674; HDA PMID:22681889
- RPS9: enables, HDA PMID:22658674; IEA
- RPSA (ribosomal protein SA): enables, HDA PMID:22681889
- RPUSD2: enables, HDA PMID:22658674; IEA
- RPUSD3: enables, HDA PMID:22658674; HDA PMID:22681889; IEA
- RPUSD4: enables, HDA PMID:22658674; HDA PMID:22681889; IEA
- RRBP1: enables, HDA PMID:22681889
- RRP1: enables, HDA PMID:22658674; HDA PMID:22681889
- RRP12 (ribosomal RNA processing 12 homolog): enables, HDA PMID:22658674; HDA PMID:22681889; IBA
- RRP1B: enables, HDA PMID:22658674; HDA PMID:22681889
- RRP36: enables, HDA PMID:22658674; HDA PMID:22681889
- RRP7A: enables, HDA PMID:22658674
- RRP8: enables, HDA PMID:22658674; HDA PMID:22681889
- RRP9: enables, HDA PMID:22658674; HDA PMID:22681889
- RRS1: enables, HDA PMID:22658674; HDA PMID:22681889
- RSL1D1: enables, HDA PMID:22658674; HDA PMID:22681889; IBA
- RSRC2: enables, HDA PMID:22681889
- RTCA: enables, HDA PMID:22658674; TAS PMID:9184239
- RTCB: enables, HDA PMID:22658674; HDA PMID:22681889
